Organism: Homo sapiens
Source: Harmonizome dataset Sanger Dependency Map Cancer Cell Line Proteomics
Set type: cell line
Association: gene-cell line associations by differential expression of genes across cell lines
Measurement: protein expression by mass spectrometry

Higher abundance (97):
TERF2IP ITGB5 CROCC PPM1G ACTR6 OARD1 GOLPH3L ACAP2 HSP90AB2P PALS1 POLD3 KLHDC4 CTSS SWAP70 SNU13 SSU72 CSK GEMIN8 BUD31 DFFA XPO1 USP10 SRSF5 TBL1XR1 BYSL
REL SRRM2 MCL1 VPS4A SCYL2 CSTA EDC4 PNISR LOC102723922 LRRK1 CBFB SERPINB9 GABARAPL2 CDV3 POLD2 UBL5 STIM1 PPP2R1B FKBP5 RANGRF LOC102724603 PPIH DCK MCM2 NOB1
ENSA SHOC2 APRT SLC4A1AP TACC3 ARNT CMTR1 CORO7 MTMR1 LUC7L2 POMP CHERP TCERG1 RPIA UBE2I UBR5 EFR3A STRBP CAD CFDP1 POU3F4 RALGPS2 NIBAN2 GRB2 MVD
U2SURP PPIL1 PLCG2 CCDC167 SYNE1 ATG3 POU2F1 TERF2 ACSF3 PPP2R5C ZC3H18 RFC3 ASNS HCFC1 GGA2 RFC2 EIF2D PCF11 HSP90AB1 SRRM1 SETDB1 XPNPEP1

Lower abundance (95):
- MIA2 (MIA SH3 domain ER export factor 2)
- UQCRQ (ubiquinol-cytochrome c reductase complex III subunit VII)
- PLGRKT (plasminogen receptor with a C-terminal lysine)
- USP8 (ubiquitin specific peptidase 8)
- MTIF2 (mitochondrial translational initiation factor 2)
- RER1 (retention in endoplasmic reticulum sorting receptor 1)
- SPTLC1 (serine palmitoyltransferase long chain base subunit 1)
- NEDD4L (NEDD4 like E3 ubiquitin protein ligase)
- KBTBD8 (kelch repeat and BTB domain containing 8)
- HTRA2 (HtrA serine peptidase 2)
- SPTLC2 (serine palmitoyltransferase long chain base subunit 2)
- CPD (carboxypeptidase D)
- ISCA1 (iron-sulfur cluster assembly 1)
- STX12 (syntaxin 12)
- ENDOD1 (endonuclease domain containing 1)
- GAA (alpha glucosidase)
- MRPS10 (mitochondrial ribosomal protein S10)
- MED24 (mediator complex subunit 24)
- MMP27 (matrix metallopeptidase 27)
- PCCB (propionyl-CoA carboxylase subunit beta)
- COLGALT2 (collagen beta(1-O)galactosyltransferase 2)
- VPS45 (vacuolar protein sorting 45 homolog)
- EMC10 (ER membrane protein complex subunit 10)
- MRPS30 (mitochondrial ribosomal protein S30)
- PNPLA6 (patatin like domain 6, lysophospholipase)
- COA6 (cytochrome c oxidase assembly factor 6)
- SEC63 (SEC63 protein translocation regulator)
- SLIT1 (slit guidance ligand 1)
- SDF2 (stromal cell derived factor 2)
- IMPA2 (inositol monophosphatase 2)
- AGK (acylglycerol kinase)
- NUDT16 (nudix hydrolase 16)
- MMGT1 (membrane magnesium transporter 1)
- RHOC (ras homolog family member C)
- CYC1 (cytochrome c1)
- EFL1 (elongation factor like GTPase 1)
- MAGT1 (magnesium transporter 1)
- COA3 (cytochrome c oxidase assembly factor 3)
- IRF2BP2 (interferon regulatory factor 2 binding protein 2)
- MRPL22 (mitochondrial ribosomal protein L22)
- BCKDHA (branched chain keto acid dehydrogenase E1 subunit alpha)
- STX10 (syntaxin 10)
- VAV2 (vav guanine nucleotide exchange factor 2)
- URI1 (URI1 prefoldin like chaperone)
- MFN1 (mitofusin 1)
- TMEM165 (transmembrane protein 165)
- TPPP (tubulin polymerization promoting protein)
- ZBTB10 (zinc finger and BTB domain containing 10)
- WRAP73 (WD repeat containing, antisense to TP73)
- VPS37C (VPS37C subunit of ESCRT-I)
- SMARCA2 (SWI/SNF related BAF chromatin remodeling complex subunit ATPase 2)
- CARS2 (cysteinyl-tRNA synthetase 2, mitochondrial)
- ARSB (arylsulfatase B)
- KRT2 (keratin 2)
- NCOA6 (nuclear receptor coactivator 6)
- COX20 (cytochrome c oxidase assembly factor COX20)
- LOC105369341 (uncharacterized LOC105369341)
- NDUFA8 (NADH:ubiquinone oxidoreductase subunit A8)
- TOR1AIP1 (torsin 1A interacting protein 1)
- SCCPDH (saccharopine dehydrogenase (putative))
- FAM91A1 (family with sequence similarity 91 member A1)
- TICRR (TOPBP1 interacting checkpoint and replication regulator)
- NDUFB7 (NADH:ubiquinone oxidoreductase subunit B7)
- FAHD1 (FAH domain containing oxaloacetate decarboxylase 1)
- ARID1A (AT-rich interaction domain 1A)
- NAB2 (NGFI-A binding protein 2)
- NDUFC2 (NADH:ubiquinone oxidoreductase subunit C2)
- RB1 (RB transcriptional corepressor 1)
- LMO7 (LIM domain 7)
- BCKDK (branched chain keto acid dehydrogenase kinase)
- EMC4 (ER membrane protein complex subunit 4)
- HSD17B12 (hydroxysteroid 17-beta dehydrogenase 12)
- NOL8 (nucleolar protein 8)
- NDUFB3 (NADH:ubiquinone oxidoreductase subunit B3)
- MRPL34 (mitochondrial ribosomal protein L34)
- MCTP1 (multiple C2 and transmembrane domain containing 1)
- KDSR (3-ketodihydrosphingosine reductase)
- REPIN1 (replication initiator 1)
- RUNX3 (RUNX family transcription factor 3)
- NDUFA12 (NADH:ubiquinone oxidoreductase subunit A12)
- LMNA (lamin A/C)
- PHYKPL (5-phosphohydroxy-L-lysine phospho-lyase)
- ERLEC1 (endoplasmic reticulum lectin 1)
- TAMM41 (TAM41 mitochondrial translocator assembly and maintenance homolog)
- COASY (Coenzyme A synthase)
- DPM1 (dolichyl-phosphate mannosyltransferase subunit 1, catalytic)
- MED19 (mediator complex subunit 19)
- APLP2 (amyloid beta precursor like protein 2)
- MRPL16 (mitochondrial ribosomal protein L16)
- COX5B (cytochrome c oxidase subunit 5B)
- ALDH1A2 (aldehyde dehydrogenase 1 family member A2)
- MYO5C (myosin VC)
- PACSIN3 (protein kinase C and casein kinase substrate in neurons 3)
- PDE4DIP (phosphodiesterase 4D interacting protein)
- CAMLG (calcium modulating ligand)

Set: U-698-M
cell line derived from B-Cell Non-Hodgkin's Lymphoma Metastasis (Cell Model Passports, SIDM00424)
Link: https://cellmodelpassports.sanger.ac.uk/passports/SIDM00424
